# Purpura, Thrombotic Thrombocytopenic

Organism: Homo sapiens
Source: Enrichr library DisGeNET
Set type: genes associated with a disease
Resource: https://www.disgenet.org

Genes (39):
- ADAMTS13 (ADAM metallopeptidase with thrombospondin type 1 motif 13)
- ADAMTSL4 (ADAMTS like 4)
- C3 (complement C3)
- CACNA1S (calcium voltage-gated channel subunit alpha1 S)
- CASP1 (caspase 1)
- CASP3 (caspase 3)
- CASP8 (caspase 8)
- CD19 (CD19 molecule)
- CD27 (CD27 molecule)
- CD46 (CD46 molecule)
- CFH (complement factor H)
- CFHR1 (complement factor H related 1)
- CFHR3 (complement factor H related 3)
- CFLAR (CASP8 and FADD like apoptosis regulator)
- CRISP2 (cysteine rich secretory protein 2)
- DGKE (diacylglycerol kinase epsilon)
- F3 (coagulation factor III, tissue factor)
- HLA-DQB1 (major histocompatibility complex, class II, DQ beta 1)
- HLA-DRB1 (major histocompatibility complex, class II, DR beta 1)
- HLA-DRB3 (major histocompatibility complex, class II, DR beta 3)
- HLA-DRB4 (major histocompatibility complex, class II, DR beta 4)
- IFNG (interferon gamma)
- LOC105369230
- NRAS (NRAS proto-oncogene, GTPase)
- PLG (plasminogen)
- PRSS55 (serine protease 55)
- RBM45 (RNA binding motif protein 45)
- SERPINF2 (serpin family F member 2)
- SH3BP4 (SH3 domain binding protein 4)
- SPZ1 (spermatogenic leucine zipper 1)
- TFPI (tissue factor pathway inhibitor)
- THBD (thrombomodulin)
- THBS1 (thrombospondin 1)
- THBS2 (thrombospondin 2)
- TLR9 (toll like receptor 9)
- TNFRSF13C (TNF receptor superfamily member 13C)
- VWF (von Willebrand factor)
- WAS (WASP actin nucleation promoting factor)
- ZFP36 (ZFP36 zinc finger CCCH-type)
